# poly(A) RNA polymerase activity

Organism: Candida albicans SC5314
Source: Gene Ontology annotations
Aspect: molecular function
Evidence codes: IBA biological aspect of ancestor; IDA direct assay; IEA electronic annotation

Catalysis of the reaction: ATP + RNA(n) = diphosphate + RNA(n)-3'-adenine ribonucleotide. The primer may be an RNA or DNA fragment, or oligo(A) bearing a 3'-OH terminal group.

Genes annotated directly (3):
- CAALFM_C105360CA (non-canonical poly(A) polymerase): enables, IBA
- PAP1 (polynucleotide adenylyltransferase): enables, IDA PMID:17410550; IBA
- PAPALPHA: enables, IEA

Identifier: GO:1990817
Synonyms: polynucleotide adenylyltransferase activity; RNA adenylating enzyme; RNA adenyltransferase activity; RNA adenylyltransferase activity
Parent terms: is a adenylyltransferase activity
